Relations of Homo sapiens TBCCD1 in MSigDB transcription factor motif sets, through Pathway Commons

TBCCD1 has its expression controlled by FOXO4; NRF1.